KIF19 (Homo sapiens): relations recorded in curated interaction databases

KIF19 interacts with AKAP9 (BioGRID) [PMID 30217970]; HTR2B (IntAct/BioGRID) [PMID 28298427]; MAPRE3 (BioGRID) [PMID 30217970]; NDEL1 (BioGRID) [PMID 30217970]; RBM5 (BioGRID) [PMID 30217970].